# 3 chloroacrylic acid degradation

Organism: Homo sapiens
Source: Harmonizome dataset KEGG Pathways
Set type: pathway
Association: protein-pathway associations from curated pathways
Measurement: association by literature curation

Genes (15):
ADH1C, ALDH1A3, ADH6, ADH5, ALDH3A2, ALDH3A1, ALDH2, ALDH1B1, ADH1A, ALDH9A1, ADHFE1, ALDH7A1, ADH1B, ADH4, ADH7
